GO0031668 cellular response to extracellular stimulus
Homo sapiens, miEAA, miRWalk GO mature

microRNAs (79):
- hsa-let-7a-5p
- hsa-let-7b-5p
- hsa-let-7c-5p
- hsa-let-7f-5p
- hsa-miR-1-3p
- hsa-miR-106a-5p
- hsa-miR-106b-5p
- hsa-miR-10b-5p
- hsa-miR-1229-3p
- hsa-miR-124-3p
- hsa-miR-125a-5p
- hsa-miR-1260b
- hsa-miR-128-3p
- hsa-miR-132-3p
- hsa-miR-133a-3p
- hsa-miR-145-5p
- hsa-miR-146a-5p
- hsa-miR-146b-5p
- hsa-miR-150-5p
- hsa-miR-155-5p
- hsa-miR-15b-5p
- hsa-miR-17-5p
- hsa-miR-182-5p
- hsa-mir-186
- hsa-miR-186-5p
- hsa-miR-199b-5p
- hsa-miR-19a-3p
- hsa-miR-208a-3p
- hsa-miR-208b-3p
- hsa-miR-20a-5p
- hsa-miR-20b-5p
- hsa-miR-21-5p
- hsa-miR-217-5p
- hsa-miR-218-5p
- hsa-miR-23a-3p
- hsa-miR-26b-5p
- hsa-miR-27b-3p
- hsa-miR-28-5p
- hsa-miR-298
- hsa-miR-299-5p
- hsa-miR-29a-3p
- hsa-miR-302a-3p
- hsa-miR-302d-3p
- hsa-miR-30a-5p
- hsa-miR-32-5p
- hsa-miR-320c
- hsa-miR-324-5p
- hsa-miR-328-3p
- hsa-miR-331-3p
- hsa-miR-335-5p
- hsa-miR-33a-5p
- hsa-miR-345-5p
- hsa-miR-34a-5p
- hsa-miR-363-3p
- hsa-miR-372-3p
- hsa-miR-374b-5p
- hsa-miR-375-3p
- hsa-miR-378a-3p
- hsa-miR-423-3p
- hsa-miR-503-5p
- hsa-miR-505-5p
- hsa-miR-515-3p
- hsa-miR-519a-3p
- hsa-miR-519b-3p
- hsa-miR-519c-3p
- hsa-miR-519d-3p
- hsa-miR-519e-3p
- hsa-miR-520a-3p
- hsa-miR-520b-3p
- hsa-miR-520h
- hsa-miR-572
- hsa-miR-639
- hsa-miR-654-3p
- hsa-miR-657
- hsa-miR-93-5p
- hsa-miR-935
- hsa-miR-942-5p
- hsa-miR-96-5p
- hsa-miR-98-5p
